Organism: Homo sapiens
Source: miEAA, GO Annotations indirect mature

microRNAs (12):
- hsa-let-7b-5p
- hsa-miR-2355-5p
- hsa-miR-24-3p
- hsa-miR-31-5p
- hsa-miR-34a-5p
- hsa-miR-4267
- hsa-miR-4772-3p
- hsa-miR-5001-3p
- hsa-miR-6778-3p
- hsa-miR-6791-3p
- hsa-miR-6829-3p
- hsa-miR-6836-3p

microRNA set: glycogenin glucosyltransferase activity (GO:0008466)
